# LINC01896

Organism: Homo sapiens
Source: Enrichr library lncHUB lncRNA Co-Expression
Set type: genes whose expression correlates most with the named gene across public RNA-seq samples
Resource: https://amp.pharm.mssm.edu/lnchub/

Genes (100):
- ALDOC (aldolase, fructose-bisphosphate C)
- AMER2 (APC membrane recruitment protein 2)
- APBA2 (amyloid beta precursor protein binding family A member 2)
- APC2 (APC regulator of Wnt signaling pathway 2)
- ATAT1 (alpha tubulin acetyltransferase 1)
- ATP1B2 (ATPase Na+/K+ transporting subunit beta 2)
- B3GAT1 (beta-1,3-glucuronyltransferase 1)
- BAALC (BAALC binder of MAP3K1 and KLF4)
- BCAN (brevican)
- CACNG7 (calcium voltage-gated channel auxiliary subunit gamma 7)
- CADM4 (cell adhesion molecule 4)
- CASTOR3P (CASTOR family member 3, pseudogene)
- CDH20 (cadherin 20)
- CERS1 (ceramide synthase 1)
- CLIP2 (CAP-Gly domain containing linker protein 2)
- CLIP3 (CAP-Gly domain containing linker protein 3)
- CRMP1 (collapsin response mediator protein 1)
- CSPG5 (chondroitin sulfate proteoglycan 5)
- CTNND2 (catenin delta 2)
- DCLK2 (doublecortin like kinase 2)
- DIPK1C (divergent protein kinase domain 1C)
- DPF1 (double PHD fingers 1)
- DTNA (dystrobrevin alpha)
- ENHO (energy homeostasis associated)
- FAM181B (family with sequence similarity 181 member B)
- FEZ1 (fasciculation and elongation protein zeta 1)
- FMN2 (formin 2)
- GDF1 (growth differentiation factor 1)
- GFAP (glial fibrillary acidic protein)
- GPM6A (glycoprotein M6A)
- GPM6B (glycoprotein M6B)
- GRIK4 (glutamate ionotropic receptor kainate type subunit 4)
- HEPACAM (hepatic and glial cell adhesion molecule)
- HEPN1 (hepatocellular carcinoma, down-regulated 1)
- IQCJ-SCHIP1 (IQCJ-SCHIP1 readthrough)
- KCNJ10 (potassium inwardly rectifying channel subfamily J member 10)
- LRRC4B (leucine rich repeat containing 4B)
- MAGED4 (MAGE family member D4)
- MAGED4B (MAGE family member D4B)
- METRN (meteorin, glial cell differentiation regulator)
- MIR9-1HG (MIR9-1 host gene)
- MLC1 (modulator of VRAC current 1)
- MTSS2 (MTSS I-BAR domain containing 2)
- NCAM1 (neural cell adhesion molecule 1)
- NDRG2 (NDRG family member 2)
- NIM1K (NIM1 serine/threonine protein kinase)
- NKAIN4 (sodium/potassium transporting ATPase interacting 4)
- NLGN2 (neuroligin 2)
- NLGN3 (neuroligin 3)
- NOVA1 (NOVA alternative splicing regulator 1)
- NRXN2 (neurexin 2)
- OLIG1 (oligodendrocyte transcription factor 1)
- OLIG2 (oligodendrocyte transcription factor 2)
- PCDHGA1 (protocadherin gamma subfamily A, 1)
- PCDHGA10 (protocadherin gamma subfamily A, 10)
- PCDHGA11 (protocadherin gamma subfamily A, 11)
- PCDHGA12 (protocadherin gamma subfamily A, 12)
- PCDHGA2 (protocadherin gamma subfamily A, 2)
- PCDHGA3 (protocadherin gamma subfamily A, 3)
- PCDHGA4 (protocadherin gamma subfamily A, 4)
- PCDHGA5 (protocadherin gamma subfamily A, 5)
- PCDHGA6 (protocadherin gamma subfamily A, 6)
- PCDHGA7 (protocadherin gamma subfamily A, 7)
- PCDHGA8 (protocadherin gamma subfamily A, 8)
- PCDHGA9 (protocadherin gamma subfamily A, 9)
- PCDHGB1 (protocadherin gamma subfamily B, 1)
- PCDHGB2 (protocadherin gamma subfamily B, 2)
- PCDHGB3 (protocadherin gamma subfamily B, 3)
- PCDHGB4 (protocadherin gamma subfamily B, 4)
- PCDHGB5 (protocadherin gamma subfamily B, 5)
- PCDHGB6 (protocadherin gamma subfamily B, 6)
- PCDHGB7 (protocadherin gamma subfamily B, 7)
- PCDHGC3 (protocadherin gamma subfamily C, 3)
- PCDHGC4 (protocadherin gamma subfamily C, 4)
- PCDHGC5 (protocadherin gamma subfamily C, 5)
- PDZD4 (PDZ domain containing 4)
- PEA15 (proliferation and apoptosis adaptor protein 15)
- POU3F2 (POU class 3 homeobox 2)
- PPP2R2B (protein phosphatase 2 regulatory subunit Bbeta)
- PURG (purine rich element binding protein G)
- QKI (QKI, KH domain containing RNA binding)
- RAB41 (RAB41, member RAS oncogene family)
- RFTN2 (raftlin family member 2)
- RFX4 (regulatory factor X4)
- RGMA (repulsive guidance molecule BMP co-receptor a)
- RND2 (Rho family GTPase 2)
- SALL3 (spalt like transcription factor 3)
- SCHIP1 (schwannomin interacting protein 1)
- SCRG1 (stimulator of chondrogenesis 1)
- SFXN5 (sideroflexin 5)
- SLC1A3 (solute carrier family 1 member 3)
- SLITRK2 (SLIT and NTRK like family member 2)
- SNN (stannin)
- SYT11 (synaptotagmin 11)
- THRA (thyroid hormone receptor alpha)
- TRIM9 (tripartite motif containing 9)
- TSC22D4 (TSC22 domain family member 4)
- TTYH1 (tweety family member 1)
- TUBB2B (tubulin beta 2B class IIb)
- ZNF853 (zinc finger protein 853)
